L-iduronidase activity
Danio rerio, Gene Ontology annotations

Catalysis of the hydrolysis of alpha-L-iduronosidic linkages in dermatan sulfate. Can also hydrolyze alpha-L-iduronosidic linkages in heparan sulfate.

Identifier: GO:0003940
Parent terms: is a hydrolase activity, hydrolyzing O-glycosyl compounds
Aspect: molecular function
Evidence codes: IBA biological aspect of ancestor

Genes annotated directly (1):
- idua (alpha-L-iduronidase): enables, IBA
